Gene set: PMC9538974-JCB 202111137 TableS3.xlsx-AD16 EX527 Up Genes GO BP-Unnamed 28
Species: Homo sapiens
Database: Enrichr library Rummagene signatures
Study: PMC9538974
Set type: gene sets mined from supplementary tables of open-access papers
Resource: https://rummagene.com/

Labelled up (14):
- BCAR1 (BCAR1 scaffold protein, Cas family member)
- CDH13 (cadherin 13)
- DAB2 (DAB adaptor protein 2)
- IRS2 (insulin receptor substrate 2)
- MAP1B (microtubule associated protein 1B)
- MDK (midkine)
- NEDD4 (NEDD4 E3 ubiquitin protein ligase)
- NEFL (neurofilament light chain)
- NOTCH2 (notch receptor 2)
- PDGFC (platelet derived growth factor C)
- PDGFRB (platelet derived growth factor receptor beta)
- PDK4 (pyruvate dehydrogenase kinase 4)
- SDCBP (syndecan binding protein)
- STAT3 (signal transducer and activator of transcription 3)
